microRNA set: amylin receptor complex 2 (GO:0150057)
Species: Homo sapiens
Database: miEAA, GO Annotations indirect mature

microRNAs (10):
hsa-miR-29a-3p, hsa-miR-4424, hsa-miR-4668-3p, hsa-miR-4698, hsa-miR-4735-5p, hsa-miR-4760-3p, hsa-miR-520a-5p, hsa-miR-525-5p, hsa-miR-548c-3p, hsa-miR-8063
